# mmu-miR-5123

Organism: Mus musculus
Source: Enrichr library miRTarBase 2017
Set type: experimentally supported targets of a microRNA
Resource: http://mirtarbase.mbc.nctu.edu.tw/

Genes (22):
- Camsap1 (calmodulin regulated spectrin-associated protein 1)
- Ubxn2b (UBX domain protein 2B)
- Kcnj1 (potassium inwardly-rectifying channel, subfamily J, member 1)
- Azi2 (5-azacytidine induced gene 2)
- Lsm6 (LSM6 homolog, U6 small nuclear RNA and mRNA degradation associated)
- Pbxip1 (pre B cell leukemia transcription factor interacting protein 1)
- Bckdk (branched chain ketoacid dehydrogenase kinase)
- Lcorl (ligand dependent nuclear receptor corepressor-like)
- Sema6d (sema domain, transmembrane domain (TM), and cytoplasmic domain, (semaphorin) 6D)
- Ttll1 (tubulin tyrosine ligase-like 1)
- Rpl23 (ribosomal protein L23)
- Rpp14 (ribonuclease P 14 subunit)
- Golm2 (golgi membrane protein 2)
- Tspan13 (tetraspanin 13)
- ACSM2A
- Adam11 (a disintegrin and metallopeptidase domain 11)
- Pgm5 (phosphoglucomutase 5)
- Tram1 (translocating chain-associating membrane protein 1)
- Cpd (carboxypeptidase D)
- Kif21b (kinesin family member 21B)
- Ccdc157 (coiled-coil domain containing 157)
- Dgkg (diacylglycerol kinase, gamma)
